# PurR-2 iModulon

Organism: Escherichia coli K-12 MG1655
Source: iModulonDB, dataset precise278
Method: independent component analysis of an RNA expression compendium
Expression variance explained: 0.00%

Member genes:
- carA (b0032): carbamoyl phosphate synthetase subunit alpha [Nucleotide transport and metabolism]
- carB (b0033): carbamoyl phosphate synthetase subunit beta [Nucleotide transport and metabolism]
- codB (b0336): cytosine transporter [Nucleotide transport and metabolism]
- codA (b0337): cytosine/isoguanine deaminase [Nucleotide transport and metabolism]
- pyrD (b0945): dihydroorotate dehydrogenase, type 2 [Nucleotide transport and metabolism]
- uraA (b2497): hypothetical protein [Nucleotide transport and metabolism]
- upp (b2498): uracil phosphoribosyltransferase [Nucleotide transport and metabolism]
- ridA (b4243): enamine/imine deaminase, redox regulated chaperone [Translation, ribosomal structure and biogenesis]
- pyrI (b4244): aspartate carbamoyltransferase, PyrI subunit [Nucleotide transport and metabolism]
- pyrB (b4245): aspartate carbamoyltransferase catalytic subunit [Nucleotide transport and metabolism]

Regulator: PurR
Function: Pyrimidine biosynthesis
Category: Amino Acid and Nucleotide Biosynthesis
Overlap with the known regulon: precision 70%, recall 19%
